# LPHN1

Organism: Homo sapiens
Source: Enrichr library BioPlex 2017
Set type: proteins that physically interact with the named protein or belong to its complex
Resource: http://bioplex.hms.harvard.edu/

Genes (18):
B3GNT1, NRG1, VNN2, ENTREP1, NRN1, ENTREP3, PCDHGB1, ZNRF4, FLRT1, CLEC2D, UPK1A, VSIG4, PCDHA12, CDC50B, GPR21, TMPRSS11B, ATP6V0D1, EDIL3
